Organism: Dictyostelium discoideum
Source: Gene Ontology annotations
Aspect: molecular function
Evidence codes: IBA biological aspect of ancestor; IEA electronic annotation; ISS sequence or structural similarity

Genes annotated directly (1):
- fahd1: enables, ISS; IBA; IEA

GO term: acetylpyruvate hydrolase activity
Catalysis of the reaction: acetylpyruvate + H2O = acetate + H+ + pyruvate.
Identifier: GO:0018773
Parent terms: is a hydrolase activity, acting on carbon-carbon bonds, in ketonic substances
